Curated Gene Ontology annotations of one organism
Evidence codes: ISS sequence or structural similarity

mitochondrial inner membrane (cellular component, GO:0005743)
- MT-CYB (Cytochrome b): located in, ISS

Organism: Geomys bursarius lutescens
